Kinase: MAPK14 (mitogen-activated protein kinase 14)
Organism: Homo sapiens
Source: PTMsigDB
Category: kinase substrate sites from in vitro kinase-to-phosphosite screens

Substrates and sites (204):
- AKT2: T313
- CPSF7: S203
- RAVER1: S14
- ACTB: T229
- ANXA1: S170; S34; S37
- EPRS1: S880; S886; S688; T737; T898
- HNRNPDL: S122; T125
- LIMCH1: S58; T56
- ATF7: T51; T53
- CCT2: S143; T474
- SEPHS1: T316
- PSMA4: S13
- AMPD2: S16
- DCTPP1: S85
- COLGALT1: S616
- PKM: T454
- MARCKS: S26
- FOXK1: T436
- CKB: S128; T322; T35
- PABIR1 (PP2A Aalpha (PPP2R1A) and B55A (PPP2R2A) interacting phosphatase regulator 1): S143; S147
- PSMC3: S376
- ARHGEF2: S668
- ARHGAP1: S51
- AIP: S159
- ZC3HC1: S335; S344; S370
- CCDC9: T381
- AKT1: T250
- ACTN4: T615
- COPB2: T799
- SCRIB: S504
- NAA15: S855
- COPE: S307
- IMPDH2: S122
- NASP: T326
- MAP3K2: S164
- ZC3H18: T611
- TJP1: S1537
- CIAPIN1: S259; S292; T123
- UBR4: S178; S181
- ATP1A1: S228
- HSPA8 (heat shock protein family A (Hsp70) member 8): S221; T222
- ATXN2L: S111; S559
- SEC31A: S799; S186; S188
- CRK: S194
- POLR2A: S1913; S1920; S1906; S1878; T1885
- RAN (RAN, member RAS oncogene family): S150
- AKAP12: S181
- NCOR2: S2048; S2052
- PALM2AKAP2: S383
- BIN1: S267; T276
- OXCT1: S170
- EEF1D: S162; S70; T73
- TRAFD1: S327
- HSP90B1: S552
- ENO1: S263
- PRRC2C: T1980
- WNK1 (WNK lysine deficient protein kinase 1): S1014
- DDI2: S105; T104
- LDHA: T309
- TERF2IP: S203
- PACSIN3: S341; S344; S319; T326
- GSPT1: S62
- CLNS1A: T223
- SHMT2: S396; T399
- NIBAN2: S678; S679; S628; S633
- TSC22D3: S42
- CARHSP1: S146
- CAD (carbamoyl-phosphate synthetase 2, aspartate transcarbamylase, and dihydroorotase): S1038
- G3BP1: S231
- CPSF6: T331; T334
- HSF1: S307
- TBC1D15: T672
- PCBP1: S189; S190
- CNOT2: S242; T246
- DUS3L: S277
- VPS35: S783
- STRN3: S229
- STAT3: S701
- NHERF1: S280
- ATF2: T69; T71
- SUGP1: S409; S411
- NSUN2: S716
- PDLIM1: T128
- HNRNPL: S101
- LMNB1: S23; T20
- RPL12: S165
- MLF2: S238
- PLIN3: S91
- ARID1B: S502; T505
- PPA2 (inorganic pyrophosphatase 2): S317
- AFAP1: S264
- PDIA6: S245
- TWF1: S143
- NUP50: S221
- FLNA: S2311; S2319
- AKT3: T309
- SPAG7: S158
- TBC1D5: S539
- TRIM28: S4; S756
- SF3B1: S229; T223
- ALDOA: T65
- VARS1: S301
- NACA: S132
- WDR44: S96
- GTF2I: S210
- NAV1: S1000; T1006
- MRPS18B (mitochondrial ribosomal protein S18B): S49
- PPID: S5
- TAB1: S378
- YAP1: S251; S313
- RPLP2: S79
- UGDH: T88
- PSMF1: S152
- RACK1: S114
- UBA1: S776
- PPA1 (inorganic pyrophosphatase 1): S250; T245
- Q9H3K6: T76
- TUFM: T433
- RRM1: S559
- TRIP10: T302
- TRAP1: S515
- TPI1 (triosephosphate isomerase 1): T214
- HNRNPH1 (heterogeneous nuclear ribonucleoprotein H1): T107
- GTF2F1 (general transcription factor IIF subunit 1): T389
- FAM120A: T945
- CBR1: S56
- PXN: S106
- ANXA3: S19
- UBAP2L: S470
- PSMC5: T101
- SF1: S80
- BTF3: T182
- CLTC: S886
- SFN: S216
- TNRC6A: T791
- RUVBL2 (RuvB like AAA ATPase 2): T3; T5; T7
- CLTA: S124
- CTTN: S417; T399; T401
- MACF1: S4136
- GIT1: S362
- MAPK14: S143; S28; T180
- DHX38: T265; T269
- ATP6V1A: S92
- HNRNPD (heterogeneous nuclear ribonucleoprotein D): S190; T193
- TANC2: S169
- CCDC86: S80; S113
- NEK9: S29
- GATAD2B: S135; T120
- NIFK: T238
- SNX2: S119
- RPL11: T43; T46
- ARHGEF5: S445; S450
- DNPH1: S169
- KHSRP (KH-type splicing regulatory protein): T100
- AHNAK: S41; T4100; T3716; T4564
- SRRM2: S1318; S1320; S1329
- SGTA: T81
- SRRT: S456
- MTUS1: S1210; S1214
- NDRG3: S272
- SET: S141; S108
- PRKDC: T2647; T2649
- SHTN1: S532; S494; T537
- ESYT1: S1034
- SRSF9 (serine and arginine rich splicing factor 9): S211
- WBP11: S237
- KPNA2: S88; S62
- FIP1L1: T420
- ACIN1: S525
- CNOT12: S1029; S1383; S1385
- SQSTM1: S272; T269
- MAP2K6: T28
- GATAD2A: S100; S114
- KIF1B: T601
- SLK: T1202
- GYS1: S663; S581; T657
- CTPS1 (CTP synthase 1): S574
- TACC2: S590; S395; S399
- NHERF2: S43
- USP19: S215
- KLC2: S368
- TP53BP1: S552
- EIF3G: T190
- STMN1: S25
- ANKRD17: S1794
- RANBP2: T1761; T1513; T1517; T1144
- RBX1: T9
- PCNP: S142; T139
- GORASP2: S368
- HNRNPK (heterogeneous nuclear ribonucleoprotein K): S260
- HSPA4: S415
- VASP: T335
- NUP214: T1192
- PSMD12: S315
- H1-2: S2
- DYNC1LI1: S516; T513
- HSPD1: S225
- RPS3: S224; T220; T221
- FLNB (filamin B): S1336; T825
- ZFAND5: S58
- JPT2: S97
- PSMA5: S56
- ARID1A: S363
- EPS15: S814
